Signaling: TOR
Caenorhabditis elegans, WormCat

Genes (8):
- sinh-1 (Stress-activated map kinase-interacting protein 1 homolog)
- nprl-3 (GATOR complex protein NPRL3)
- nprl-2 (Nitrogen permease regulator 2)
- daf-15 (Raptor N-terminal CASPase-like domain-containing protein)
- mlst-8 (Target of rapamycin complex subunit lst8)
- rict-1 (RICTOR_N domain-containing protein;Rapamycin-insensitive companion of mTOR domain-containing protein)
- sesn-1 (Sestrin homolog)
- let-363 (Target of rapamycin homolog)
